Organism: Rattus norvegicus
Source: Gene Ontology annotations
Aspect: molecular function
Evidence codes: IBA biological aspect of ancestor; IDA direct assay; IEA electronic annotation; ISO sequence orthology

Genes annotated directly (1):
- Adsl (adenylosuccinate lyase): enables, IDA PMID:3759987; IBA; IEA; ISO

GO term: (S)-2-(5-amino-1-(5-phospho-D-ribosyl)imidazole-4-carboxamido) succinate lyase (fumarate-forming) activity
Catalysis of the reaction: (S)-2-(5-amino-1-(5-phospho-D-ribosyl)imidazole-4-carboxamido)succinate = fumarate + 5-amino-1-(5-phospho-D-ribosyl)imidazole-4-carboxamide.
Identifier: GO:0070626
Parent terms: is a amidine-lyase activity
